Disease: Morbilliform Drug Reaction
Species: Homo sapiens
Database: DisGeNET, all sources
UMLS: C0406537
Class: Disease or Syndrome

Score 0.3 or more (23):
- ALOX5 (arachidonate 5-lipoxygenase)
- APOA1 (apolipoprotein A1)
- APOC2 (apolipoprotein C2)
- APOC3 (apolipoprotein C3)
- C4B (complement C4B (Chido/Rodgers blood group))
- CYP1A1 (cytochrome P450 family 1 subfamily A member 1)
- CYP2E1 (cytochrome P450 family 2 subfamily E member 1)
- FCER1A (Fc epsilon receptor Ia)
- HLA-B (major histocompatibility complex, class I, B)
- HLA-DPB1 (major histocompatibility complex, class II, DP beta 1)
- HLA-DQB1 (major histocompatibility complex, class II, DQ beta 1)
- IFNG (interferon gamma)
- IL2 (interleukin 2)
- IL4 (interleukin 4)
- IL17A (interleukin 17A)
- IL18 (interleukin 18)
- KNG1 (kininogen 1)
- MPO (myeloperoxidase)
- MTHFR (methylenetetrahydrofolate reductase)
- RELA (RELA proto-oncogene, NF-kB subunit)
- TAC1 (tachykinin precursor 1)
- TNF (tumor necrosis factor)
- TTR (transthyretin)

Score below 0.1, mostly text-mined (1):
IL5
